STAMBPL1 (Homo sapiens): relations recorded in curated interaction databases

STAMBPL1 interacts with A2M (BioGRID) [PMID 21163940]; ACTB (IntAct/BioGRID) [PMID 26496610]; AP1B1 (IntAct/BioGRID) [PMID 28514442]; BIRC5 (BioGRID) [PMID 31817770, 35066747]; BMP2K (IntAct/BioGRID) [PMID 28514442, 33961781]; C10orf88 (BioGRID) [PMID 33961781]; CALCOCO2 (IntAct/BioGRID) [PMID 32296183]; CAPZA2 (IntAct/BioGRID) [PMID 26496610]; CBX4 (IntAct) [PMID 21282530]; CC2D2A (IntAct/BioGRID) [PMID 26638075]; CDC37 (IntAct/BioGRID) [PMID 21163940]; CEP72 (IntAct/BioGRID) [PMID 25416956, 32296183]; CFLAR (BioGRID) [PMID 31817770]; CLINT1 (IntAct/BioGRID) [PMID 19615732, 28514442, 33961781]; CLTC (IntAct/BioGRID) [PMID 16716190, 26496610, 28514442, 33961781]; CLTCL1 (IntAct/BioGRID) [PMID 28514442, 33961781]; COPS5 (BioGRID) [PMID 35066747]; COPS6 (BioGRID) [PMID 35066747]; DUSP1 (BioGRID) [PMID 35236965]; ECSIT (IntAct/BioGRID) [PMID 21163940]; ENOX2 (BioGRID) [PMID 32296183]; EPS15 (IntAct/BioGRID) [PMID 28514442, 33961781]; GAK (IntAct/BioGRID) [PMID 26496610, 28514442, 33961781]; GCSAML (IntAct/BioGRID) [PMID 32296183]; GNPTAB (IntAct/BioGRID) [PMID 25416956].
STAMBPL1 interacts with GOLGA2 (IntAct/BioGRID) [PMID 25416956]; GOLGA6L9 (IntAct/BioGRID) [PMID 32296183]; GPRIN1 (IntAct/BioGRID) [PMID 28514442, 33961781]; GTSE1 (IntAct/BioGRID) [PMID 26496610, 28514442, 33961781]; HIP1R (IntAct/BioGRID) [PMID 28514442, 33961781]; HMX2 (IntAct) [PMID 19615732]; HMX3 (BioGRID) [PMID 19615732]; IKZF3 (IntAct/BioGRID) [PMID 25416956]; INCA1 (IntAct/BioGRID) [PMID 25416956]; LAX1 (IntAct/BioGRID) [PMID 25416956]; LCOR (IntAct) [PMID 35914814]; MAGEA3 (IntAct/BioGRID) [PMID 32296183, 33961781]; MAGEA6 (IntAct/BioGRID) [PMID 25416956, 32296183]; MAST1 (IntAct/BioGRID) [PMID 21163940]; MORN5 (IntAct/BioGRID) [PMID 32296183]; NUMB (IntAct/BioGRID) [PMID 28514442, 33961781]; OTUB1 (BioGRID) [PMID 19615732]; PICALM (IntAct/BioGRID) [PMID 28514442, 33961781]; PIK3C2A (IntAct/BioGRID) [PMID 28514442, 33961781]; PLEKHF2 (IntAct/BioGRID) [PMID 32296183]; PNMA1 (IntAct/BioGRID) [PMID 25416956]; PSEN1 (BioGRID) [PMID 21163940]; RAB2A (IntAct/BioGRID) [PMID 21516116, 25416956, 32296183]; RAB2B (IntAct/BioGRID) [PMID 32296183]; RBM47 (BioGRID) [PMID 33961781].
STAMBPL1 interacts with REL (IntAct/BioGRID) [PMID 32296183]; REPS1 (IntAct/BioGRID) [PMID 28514442, 33961781]; RNF32 (IntAct/BioGRID) [PMID 21163940]; SEC16A (BioGRID) [PMID 33961781]; SESN2 (BioGRID) [PMID 35114100]; SF3B5 (IntAct/BioGRID) [PMID 32296183]; SIPA1L1 (IntAct/BioGRID) [PMID 28514442, 33961781]; SMAD2 (HPRD) [PMID 14728725]; SMAD7 (HPRD) [PMID 14728725]; SMAP2 (IntAct/BioGRID) [PMID 28514442]; SNRPA1 (IntAct/BioGRID) [PMID 19615732]; STAMBP (IntAct/BioGRID) [PMID 28514442, 33961781]; STX8 (IntAct/BioGRID) [PMID 28514442, 33961781]; TCF4 (IntAct/BioGRID) [PMID 25416956]; TRIM27 (IntAct/BioGRID) [PMID 25416956, 32296183]; TRIM67 (BioGRID) [PMID 36215168]; TRIP13 (IntAct/BioGRID/HPRD) [PMID 16189514]; UBC (BioGRID) [PMID 18758443, 32636467]; UBE2N (IntAct/BioGRID) [PMID 19615732]; ULK1 (BioGRID) [PMID 32453962]; USP49 (IntAct/BioGRID) [PMID 19615732]; VTI1B (IntAct/BioGRID) [PMID 28514442, 33961781]; WNK1 (IntAct/BioGRID) [PMID 28514442, 33961781]; ZNF106 (IntAct/BioGRID) [PMID 28514442, 33961781]; ZNF835 (IntAct/BioGRID) [PMID 32296183].
STAMBPL1 interacts with ZRANB1 (IntAct/BioGRID) [PMID 32296183].